Transcription factor: Tfap2a (transcription factor AP-2 alpha)
Species: Rattus norvegicus
Database: TFLink, small- and large-scale evidence

Targets (1):
Fn1
